# Abnormal electrophysiology of sinoatrial node origin

Organism: Homo sapiens
Source: Human Phenotype Ontology gene annotations

An abnormality of the sinoatrial (SA) node in the right atrium. THe SA node acts as the pacemaker of the heart.

Genes with this phenotype in their diseases (1):
- LMNA (lamin A/C): Heart-hand syndrome, Slovenian type (ORPHA:168796, very frequent)

Further genes annotated to more specific terms (80):
ABCC6, ABCC9, AKAP9, ALPK3, ANK2, ARSB, BANF1, CACNA1C, CACNA2D1, CACNB2, CALM2, CASQ2, CAV3, DEPDC5, DLST, DNMT3A, DST, EMD, EPAS1, FEM1B, FH, GAA, GFM2, GNB2, GNB5,
GPD1L, HCN4, HEPHL1, IRF4, KCNA5, KCND3, KCNE1, KCNE3, KCNE5, KCNJ8, KIF1B, LDB3, MAX, MDH2, MYH6, MYH7, MYO1H, MYPN, NF1, NKX2-5, NPPA, NRAP, PEX5, PKP2, POPDC1,
POPDC2, PRKAG2, RANGRF, RET, RYR1, RYR2, SCN10A, SCN1B, SCN2B, SCN3B, SCN5A, SCNN1A, SDHA, SDHAF2, SDHB, SDHC, SDHD, SEMA3A, SGO1, SLC25A11, SLMAP, TBX5, TMEM127, TNNI3K, TNNT2,
TPM2, TPM3, TRDN, TRPM4, VHL

Identifier: HP:0011702
Parent terms: is a Arrhythmia
Child terms with annotated genes: Sinus bradycardia (23); Sinus tachycardia (33); Sick sinus syndrome (31); Sinoatrial block (3)
